Organism: Homo sapiens
Source: CellMarker 2.0
Tissue: Esophagus
Condition: Esophageal Adenocarcinoma

Marker genes (4):
- AGR2 (anterior gradient 2, protein disulphide isomerase family member): experiment (PMID 33882290)
- VIL1 (villin 1): experiment (PMID 33882290)
- KRT20 (keratin 20): experiment (PMID 33882290)
- KRT7 (keratin 7): experiment (PMID 33882290)

Cell type: Classical barrett’s esophagus cell, Esophagus, Esophageal Adenocarcinoma
Papers: Reactivation of the Hedgehog pathway in esophageal progenitors turns on an embryonic-like program to initiate columnar metaplasia. Cell stem cell 2021 (PMID 33882290)
